negative regulation of fibroblast growth factor receptor signaling pathway
Homo sapiens, Harmonizome dataset GO Biological Process Annotations 2025

Any process that stops, prevents, or reduces the frequency, rate or extent of fibroblast growth factor receptor signaling pathway activity. (Gene Ontology, GO_0040037)

Link: http://amigo.geneontology.org/amigo/term/GO:0040037
Set type: biological process
Association: gene-biological process associations from curated gene annotations
Measurement: association by literature curation

Genes (14):
GPC1 SPRY4 THBS1 FGF13 SHISA2 GATA3 SPRY2 SULF1 APLN SPRY1 SULF2 FUZ SPRY3 CREB3L1
